# ZNF671 (zinc finger protein 671)

Organism: Homo sapiens
Source: ChEA3 tissue library, pancreas
Content: genes co-expressed with the factor in samples of this tissue

Co-expressed genes (300):
ZNF154 ZNF841 GTF2IRD2B ZNF266 ZNF224 N4BP2L2 ZNF439 RBM5 ZNF814 ZNF875 ZNF529 ZNF441 ZNF432 BAZ2B ZNF133 REV1 CLK1 ZNF600 GFOD2 PCF11 SGK3 TSGA10 ZNF440 ZFP14 RBM23
ZNF264 CH17-472G23.4 SCAND2P CBFA2T2 HERC1 ZNF417 AC006978.6 ZNF337 ICA1 SLC71A3P ZNF808 ZNF586 BRWD1 SCAPER NRDE2 MROH7-TTC4 CCDC146 DOP1A ZNF7 IFT172 OR1L6 AMT URGCP CAMK2G ZNF250
SPDYE10 ACACB DCAF5 INPP5B C5AR1 CENPC PPP1R9A ZNF345 ZNF620 SH3GL1P3 KLF17P1 ZNF542P ELMOD3 ZNF280D ZNF785 ZNF611 KDM5A PARP8 CARF FGD4 RP11-1264N5.1 VPS39 ELF2 ZNF324 RBM6
NKTR AKAP9 SENP7 ZNF419 WASH6P PLA2G4B CLUHP3 ZMYM5 TOP6BL PHB1P19 ZNF233 SECISBP2 RAB4B PATJ ZNF765 SLC30A4 BICDL1 GUSBP9 AC018442.1 TRAK1 SLC25A16 SETDB1 CTD-2192J16.20 SACK1F RUFY3
ZNF544 TTC21A MROH7 ZNF766 ZNF528 LPAR6 ZBTB12BP WDR73 CDK10 TRIM13 RP11-141C7.2 ZNF320 ZNF160 WASH2P ZNF497 CCDC66 PNPLA7 PLA2G4C BRD10 AP4B1 RP11-460N11.2 ABCA5 TRIM4 ECHDC2 ITSN2
ZNF836 TANGO2 TRIM52 ZNF394 ZNF791 ZNF418 CCT4P2 HMBOX1 PURA ZNF502 KAT8 PMS2P3 TULP4 ARIH2 R3HCC1L AKAP8L ZNF827 FAAH ZNF587 SHPRH ZNF321P ZNF3 MATCAP1 ZNF701 TBC1D8B
SYNJ2BP RP11-155N3.4 POLR2J3 CATSPER2 RP11-1277A3.2 EVI5 TSC1 RP11-98J23.2 CREBRF CHD6 GIGYF2 BBX ZNF829 ZNF846 AF011889.5 SYNE2 GABPB2 CENPT COLQ ZNF175 TTC3 PARP6 ANKRD12 RP11-616K22.1 EFCAB6
ASB16 DIS3L2 ZSCAN30 NFKBID TRIM22 ZC3H6 RP11-403I13.4 ATG14 SPDYE16 GUSBP2 NBPF11 RGS22 AC007000.10 KLHL3 CTD-2207O23.3 FLCN BLOC1S6 CHD7 USP8 C1QBPP2 ERCC5 ANKS3 SNRNP70 RSRP1 SIDT1
CTD-2554C21.2 COL27A1 BPTF AGAP4 UBAP1L TCF25 AC005086.2 AC004824.1 AC004824.2 ZNF347 HSF4 ZNF283 AK9 IRF3 SLC25A27 LRRC37A2 LUC7L GTF2IP20 CCDC191 AGAP5 RP11-419C5.2 BCLAF3 CYP2D7 BDP1 CLEC2D
MGA AGAP6 TSPOAP1 TTLL3 INKA2 CYP2D6 VPS13B ZNF641 SDHAP1 ANKZF1 CFLAR USP33 NAIP XPC MTSS1 ZNF135 RP11-175B9.2 ZKSCAN1 SEC14L6 RP11-848G14.5 ZNF234 TMF1 XAF1 EZH1 NUTM2G
FCSK FBXL2 SUOX RP11-80I15.1 ZNF615 ZNF789 ZNF483 ADAMTSL3 TOGARAM1 TBC1D3L TSHZ2 FAM156B IRAK4 ZDHHC21 DRC3 KIAA1328 FBXW7 AC009237.8 SENP6 SPDYE3 RP11-497H16.7 EIF4ENIF1 RP11-974F13.5 CCDC186 ZNF554
MAPK8IP3 DDX24 AGO3 ZNF862 TENT5A COG7 CTD-2583A14.11 OR7E128P ZNF117 CNTN1 PPM1K SZT2 SPACA4 KRABD2 GTF2IRD2 ZNF491 PILRB RP11-106M3.2 CH17-64J14.4 DNAAF9 MEIS1 NPIPB5 PGAM1P7 RP11-568K15.1 ZBTB37
